# combat disorder

Organism: Homo sapiens
Source: Harmonizome dataset DISEASES Text-mining Gene-Disease Association Evidence Scores
Set type: disease
Association: gene-disease associations from automated text-mining of biomedical literature
Measurement: association by text-mining

An acute stress disorder that involves neurotic reactions to unusual, severe, or overwhelming military stress. (Human Disease Ontology, DOID_6950)

Genes (16):
- DIS3 (DIS3 exosome endoribonuclease and 3'-5' exoribonuclease)
- TRAF3IP2 (TRAF3 interacting protein 2)
- TMBIM4 (transmembrane BAX inhibitor motif containing 4)
- ASPH (aspartate beta-hydroxylase)
- DROSHA (drosha ribonuclease III)
- NLE1 (notchless homolog 1)
- HES5 (hes family bHLH transcription factor 5)
- KEAP1 (kelch like ECH associated protein 1)
- ACKR1 (atypical chemokine receptor 1 (Duffy blood group))
- TGFBR1 (transforming growth factor beta receptor 1)
- SYK (spleen associated tyrosine kinase)
- F8 (coagulation factor VIII)
- NR3C1 (nuclear receptor subfamily 3 group C member 1)
- MGAM (maltase-glucoamylase)
- CXCL8 (C-X-C motif chemokine ligand 8)
- TNFRSF1B (TNF receptor superfamily member 1B)
